Relations of Homo sapiens MTNR1B in curated interaction databases, through Pathway Commons

MTNR1B interacts with ACKR1 (BioGRID) [PMID 26514267]; ACTN1 (IntAct/BioGRID) [PMID 26514267]; ADCY3 (IntAct/BioGRID) [PMID 26514267]; ANXA6 (IntAct/BioGRID) [PMID 26514267]; AP1B1 (IntAct/BioGRID) [PMID 26514267]; AP2B1 (IntAct/BioGRID) [PMID 26514267]; AP4E1 (IntAct/BioGRID) [PMID 26514267]; APOL6 (IntAct/BioGRID) [PMID 26514267]; ARAF (IntAct/BioGRID) [PMID 31980649]; ARHGAP1 (IntAct/BioGRID) [PMID 26514267]; ARHGAP28 (IntAct) [PMID 26514267]; ATP6V0B (IntAct/BioGRID) [PMID 26514267]; BCL2L1 (IntAct/BioGRID) [PMID 26514267]; BCL2L13 (IntAct/BioGRID) [PMID 26514267]; BTBD1 (IntAct/BioGRID) [PMID 26514267]; CANX (IntAct/BioGRID/HPRD) [PMID 17215244, 26514267]; CD99 (IntAct/BioGRID) [PMID 26514267]; CDC16 (IntAct/BioGRID) [PMID 26514267]; CDH11 (IntAct/BioGRID) [PMID 26514267]; CDH13 (IntAct/BioGRID) [PMID 26514267]; CDH4 (IntAct/BioGRID) [PMID 26514267]; CLASP1 (IntAct/BioGRID) [PMID 26514267]; CLDND1 (IntAct/BioGRID) [PMID 26514267]; COG4 (IntAct/BioGRID) [PMID 26514267]; COG8 (IntAct/BioGRID) [PMID 26514267].
MTNR1B interacts with COPA (IntAct/BioGRID/HPRD) [PMID 17215244, 26514267]; COX11 (IntAct/BioGRID) [PMID 26514267]; CRELD1 (IntAct/BioGRID) [PMID 26514267]; CSE1L (IntAct/BioGRID) [PMID 26514267]; CTNNA1 (IntAct/BioGRID) [PMID 26514267]; CTNND1 (IntAct/HPRD) [PMID 17215244, 26514267]; CUL3 (IntAct/BioGRID) [PMID 26514267]; DISP3 (IntAct/BioGRID) [PMID 26514267]; DMXL2 (IntAct/BioGRID) [PMID 26514267]; DST (IntAct/BioGRID) [PMID 26514267]; DYNC1H1 (IntAct/BioGRID) [PMID 26514267]; DYNC2H1 (IntAct/BioGRID) [PMID 26514267]; EBF1 (IntAct/BioGRID) [PMID 26514267]; EBP (IntAct/BioGRID) [PMID 26514267]; EIF3A (IntAct/BioGRID) [PMID 26514267]; ERG28 (IntAct/BioGRID) [PMID 26514267]; ERP29 (BioGRID) [PMID 26514267]; ESPL1 (IntAct/BioGRID) [PMID 26514267]; EVA1A (IntAct/BioGRID) [PMID 26514267]; FANCI (IntAct/BioGRID) [PMID 26514267]; FLNA (IntAct/BioGRID/HPRD) [PMID 17215244, 26514267]; FSTL1 (IntAct/BioGRID) [PMID 26514267]; FTL (IntAct/BioGRID) [PMID 26514267]; GGT7 (IntAct/BioGRID) [PMID 26514267]; GNAI1 (IntAct/BioGRID/HPRD) [PMID 17215244, 26514267].
MTNR1B interacts with GNAI2 (IntAct/BioGRID/HPRD) [PMID 17215244, 26514267]; GNAI3 (IntAct/BioGRID/HPRD) [PMID 17215244, 26514267]; GNAS (IntAct/BioGRID) [PMID 26514267]; GNB1 (HPRD) [PMID 17215244]; GNB2 (IntAct/BioGRID) [PMID 17215244, 26514267]; GNB4 (IntAct/BioGRID/HPRD) [PMID 17215244, 26514267]; GPM6B (IntAct/BioGRID) [PMID 26514267]; GPR50 (BioGRID/HPRD) [PMID 16778767]; HARS1 (IntAct/BioGRID) [PMID 26514267]; HECTD1 (IntAct/BioGRID) [PMID 26514267]; HNRNPA0 (HPRD) [PMID 17215244]; HSPA5 (IntAct/BioGRID/HPRD) [PMID 17215244, 26514267]; HTR2C (IntAct) [PMID 25770211]; INTS1 (IntAct/BioGRID) [PMID 26514267]; IPO4 (IntAct/BioGRID) [PMID 26514267]; IPO9 (IntAct/BioGRID) [PMID 26514267]; IRF2BP2 (IntAct/BioGRID) [PMID 26514267]; IRS4 (IntAct/BioGRID/HPRD) [PMID 17215244, 26514267]; ITM2C (IntAct/BioGRID/HPRD) [PMID 17215244, 26514267]; ITPR3 (IntAct/BioGRID) [PMID 26514267]; KMT2C (IntAct/BioGRID) [PMID 26514267]; LTBR (IntAct/BioGRID) [PMID 26514267]; MACF1 (IntAct/BioGRID) [PMID 26514267]; MARCHF6 (IntAct/BioGRID) [PMID 26514267]; MARF1 (IntAct/BioGRID) [PMID 26514267].
MTNR1B interacts with MFF (IntAct/BioGRID) [PMID 26514267]; MIA3 (IntAct/BioGRID) [PMID 26514267]; MMP2 (IntAct/BioGRID) [PMID 26514267]; MON2 (IntAct/BioGRID) [PMID 26514267]; MTMR6 (IntAct/BioGRID) [PMID 26514267]; MTNR1A (BIND/IntAct/HPRD) [PMID 15266022, 20859254]; OTX1 (IntAct/BioGRID) [PMID 26514267]; PAIP1 (IntAct) [PMID 26514267]; PCDHB10 (IntAct/BioGRID) [PMID 26514267]; PCNX4 (IntAct/BioGRID) [PMID 26514267]; PDIA3 (IntAct/BioGRID) [PMID 26514267]; PDIA6 (IntAct/BioGRID/HPRD) [PMID 17215244, 26514267]; PEAK1 (IntAct/BioGRID) [PMID 26514267]; PI4KA (IntAct/BioGRID/HPRD) [PMID 17215244, 26514267]; PIDD1 (IntAct/BioGRID) [PMID 26514267]; PKN2 (IntAct) [PMID 26514267]; POLI (IntAct/BioGRID) [PMID 26514267]; PPM1G (IntAct/BioGRID/HPRD) [PMID 17215244, 26514267]; PPP1R21 (IntAct/BioGRID) [PMID 26514267]; PPP2CB (BioGRID) [PMID 18448421]; PPP6R1 (IntAct/BioGRID) [PMID 26514267]; PRKDC (IntAct/BioGRID) [PMID 26514267]; PSMD8 (IntAct/BioGRID) [PMID 26514267]; PSME3IP1 (IntAct/BioGRID) [PMID 26514267]; PTPRD (IntAct/BioGRID) [PMID 26514267].
MTNR1B interacts with RECK (IntAct/BioGRID) [PMID 26514267]; RGS20 (IntAct) [PMID 20859254]; RIPOR2 (IntAct/BioGRID) [PMID 26514267]; RNF185 (IntAct/BioGRID) [PMID 26514267]; RNF40 (IntAct/BioGRID) [PMID 26514267]; RNF41 (IntAct/BioGRID) [PMID 26514267]; RPRD2 (IntAct/BioGRID) [PMID 26514267]; SDHD (IntAct/BioGRID) [PMID 26514267]; SF3A3 (IntAct/BioGRID) [PMID 26514267]; SLC12A4 (IntAct/BioGRID) [PMID 26514267]; SLC29A1 (IntAct/BioGRID) [PMID 26514267]; SLC2A3 (IntAct/BioGRID) [PMID 26514267]; SLC30A1 (IntAct/BioGRID) [PMID 26514267]; SLC39A6 (IntAct/BioGRID) [PMID 26514267]; SLC3A2 (IntAct/BioGRID) [PMID 26514267]; SLC4A7 (IntAct/BioGRID) [PMID 26514267]; SMARCD1 (IntAct/BioGRID) [PMID 26514267]; SMC3 (IntAct/BioGRID) [PMID 26514267]; SNAP25 (IntAct) [PMID 26514267]; SREBF1 (IntAct/BioGRID) [PMID 26514267]; SREBF2 (IntAct/BioGRID) [PMID 26514267]; STMN4 (IntAct/BioGRID) [PMID 26514267]; SYNE1 (BioGRID) [PMID 26514267]; SYNE2 (IntAct/BioGRID) [PMID 26514267]; TANGO6 (IntAct/BioGRID) [PMID 26514267].
MTNR1B interacts with TBCD (IntAct/BioGRID) [PMID 26514267]; THOC1 (IntAct/BioGRID) [PMID 26514267]; THRA (IntAct/BioGRID) [PMID 26514267]; TINF2 (IntAct/BioGRID) [PMID 26514267]; TLN1 (IntAct/BioGRID) [PMID 26514267]; TMEM14A (IntAct/BioGRID) [PMID 26514267]; TMEM230 (IntAct/BioGRID) [PMID 26514267]; TRIM24 (IntAct/BioGRID) [PMID 26514267]; TRIM46 (IntAct/BioGRID) [PMID 26514267]; TRIP12 (IntAct/BioGRID) [PMID 26514267]; TUBB (IntAct/BioGRID) [PMID 26514267]; UBAP2L (IntAct/BioGRID) [PMID 26514267]; UBQLN2 (IntAct/BioGRID) [PMID 26514267]; UBQLN4 (IntAct/BioGRID) [PMID 26514267]; UBR4 (IntAct/BioGRID) [PMID 26514267]; USP34 (IntAct/BioGRID) [PMID 26514267]; VPS35 (IntAct/BioGRID/HPRD) [PMID 17215244, 26514267]; XBP1 (IntAct/BioGRID) [PMID 26514267]; YWHAB (IntAct/BioGRID) [PMID 26514267]; YWHAQ (IntAct/BioGRID/HPRD) [PMID 17215244, 26514267].
MTNR1B is in a complex with MTNR1A (CORUM) [PMID 15266022, 20859254]; RGS20 (CORUM) [PMID 20859254].